# gpnmb

Organism: Homo sapiens
Source: Harmonizome dataset GeneRIF Biological Term Annotations
Set type: biological term
Association: gene-biological term associations from literature-supported statements describing functions of genes
Measurement: association by literature curation

glycoprotein (transmembrane) nmb. The protein encoded by this gene is a type I transmembrane glycoprotein which shows homology to the pMEL17 precursor, a melanocyte-specific protein. GPNMB shows expression in the lowly metastatic human melanoma cell lines and xenografts but does not show expression in the highly metastatic cell lines. GPNMB may be involved in growth delay and reduction of metastatic potential. Two transcript variants encoding different isoforms have been found for this gene. [provided by RefSeq, Jul 2008] (NCBI Entrez Gene Database, 10457)

Genes (5):
GPNMB, MITF, EPCAM, PMEL, CSF1
